Transcription factor: Hcls1 (hematopoietic cell specific Lyn substrate 1)
Species: Mus musculus
Database: TFLink, small- and large-scale evidence

Targets (1):
Ighg2b
